Organism: Mus musculus
Source: miEAA, GO Annotations indirect mature

microRNAs (7):
- mmu-miR-136-5p
- mmu-miR-3062-5p
- mmu-miR-3087-3p
- mmu-miR-30e-5p
- mmu-miR-324-3p
- mmu-miR-3470a
- mmu-miR-5125

microRNA set: acid phosphatase activity (GO:0003993)
